cellular response to erythropoietin
Canis lupus familiaris, Gene Ontology annotations

Any process that results in a change in state or activity of a cell (in terms of movement, secretion, enzyme production, gene expression, etc.) as a result of an erythropoietin stimulus.

Identifier: GO:0036018
Parent terms: is a response to erythropoietin; is a cellular response to cytokine stimulus
Child terms with annotated genes: erythropoietin-mediated signaling pathway (5)
Aspect: biological process
Evidence codes: IEA electronic annotation

Genes annotated directly (1):
- RHEX (regulator of hemoglobinization and erythroid cell expansion): involved in, IEA

Further genes annotated to more specific terms (4):
EPO, EPOR, JAK2, KIT
